TRA2A
Homo sapiens, miEAA, miRTarBase mature

microRNAs (3):
hsa-miR-196b-5p hsa-miR-30c-5p hsa-miR-374b-5p
